# SODIUM BUTYRATE

Organism: Homo sapiens
Source: Probes & Drugs

Targets (6):
- FFAR3 (free fatty acid receptor 3): biochemical pActivity 5.0
- HDAC1 (histone deacetylase 1): biochemical pActivity 4.8
- HDAC2 (histone deacetylase 2): biochemical pActivity 4.92
- HDAC3 (histone deacetylase 3): biochemical pActivity 5.05
- HDAC8 (histone deacetylase 8): biochemical pActivity 4.82
- NCE103: biochemical pActivity 4.57
